outward rectifier potassium channel activity (GO:0015271)
Caenorhabditis elegans, WormEnrichr library Coexpression Predicted GO Molecular Function 2018

Set type: genes predicted for the term from their co-expression with genes already linked to it

Genes (200):
aat-5, abts-3, ace-2, acr-12, acr-2, aex-3, aex-6, amt-3, arrd-17, atgp-1, avr-14, avr-15, B0198.3, cal-4, camt-1, cat-1, cca-1, ccb-1, cccp-1, cdk-14, cest-19, cfi-1, cha-1, che-3, che-7,
cho-1, cka-2, ckk-1, ckr-2, clip-1, cmk-1, cpna-4, cpna-5, daf-37, daf-7, deg-3, dgk-1, dlk-1, dop-1, dop-2, dop-3, dop-5, dyn-1, eat-4, egl-15, egl-19, egl-2, egl-21, egl-23, exc-7,
exp-2, F10E7.9, F21D12.3, flp-1, flp-18, flp-9, gap-1, gar-1, gar-2, gar-3, gbb-1, gbb-2, glc-3, glc-4, glr-1, glr-5, gnrr-4, gpa-3, gpa-7, gpcp-1, gsa-1, H10E21.5, hda-4, hif-1, ida-1,
inx-1, jnk-1, kcc-2, kcnl-1, kcnl-2, kcnl-3, kin-2, kin-29, kin-36, klp-4, klu-1, klu-2, kvs-1, kvs-3, kvs-5, lev-1, lgc-38, lgc-39, lgc-41, lgc-46, lgc-50, lgc-56, lgc-57, lgc-58, lin-14,
lin-18, lron-14, M03C11.1, marc-5, mca-2, mca-3, mec-1, mec-2, mec-4, mec-7, mef-2, mgl-2, mgl-3, mrp-1, nac-3, ncx-4, nep-2, npr-16, npr-18, npr-27, npr-28, npr-3, odr-3, pde-1, pde-4,
pde-6, pdfr-1, pef-1, pitp-1, pkc-1, plc-1, ptl-1, ptp-3, rab-3, rab-37, sad-1, saeg-1, sbt-1, scd-2, seb-3, sem-4, ser-2, shk-1, shl-1, shw-1, slo-1, slo-2, snt-1, snt-3, snt-4,
snt-5, snt-7, soc-2, sulp-1, syd-1, tag-180, tax-6, tba-5, tbc-16, tbc-8, tig-2, tmc-1, tom-1, tpa-1, trk-1, trp-1, trp-2, twk-17, twk-39, twk-43, twk-7, twk-8, twnk-1, tyra-3, ubc-17,
unc-10, unc-103, unc-104, unc-13, unc-14, unc-16, unc-18, unc-2, unc-25, unc-31, unc-36, unc-43, unc-47, unc-49, unc-53, unc-58, unc-68, unc-7, unc-73, unc-77, unc-80, unc-82, unc-9, zfh-2, zyx-1
